Relations of Homo sapiens ADRA1B in MSigDB transcription factor motif sets, through Pathway Commons

ADRA1B has its expression controlled by ATF3; GCM1; MEIS1; TCF3.